microRNA set: AC109828.1
Species: Homo sapiens
Database: miEAA, NPInter precursor

microRNAs (2):
hsa-mir-150, hsa-mir-6838
